# axon extension

Organism: Canis lupus familiaris
Source: Gene Ontology annotations
Aspect: biological process
Evidence codes: IBA biological aspect of ancestor; IEA electronic annotation

Long distance growth of a single axon process involved in cellular development.

Genes annotated directly (4):
- EDN1 (endothelin 1): involved in, IEA
- EDNRA (endothelin receptor type A): involved in, IEA
- SEMA5A (semaphorin 5A): involved in, IBA
- SEMA5B (semaphorin 5B): involved in, IBA

Genes annotated directly: involved in, IBA; IEA (4):
C9orf72, ULK2, SSNA1, ULK1

Further genes annotated to more specific terms (5):
ALCAM, NRP2, SEMA3F, SLIT1, SLIT3

Identifier: GO:0048675
Synonyms: axon extension involved in development
Parent terms: is a neuron projection extension; part of axonogenesis
Child terms with annotated genes: axon extension involved in axon guidance (5)
